HP_ABNORMALITY_OF_JAW_MUSCLES
Homo sapiens, MSigDB 2026.2.Hs, Human Phenotype Ontology

Abnormality of jaw muscles

Exact source: HP:0045037

Members (21):
- ABCD3 (ATP binding cassette subfamily D member 3)
- ADGRG1 (adhesion G protein-coupled receptor G1)
- ATXN1 (ataxin 1)
- CACNA1S (calcium voltage-gated channel subunit alpha1 S)
- FLNC (filamin C)
- GIPC1 (GIPC PDZ domain containing family member 1)
- IRF6 (interferon regulatory factor 6)
- LPIN1 (lipin 1)
- LRP12 (LDL receptor related protein 12)
- MSX1 (msh homeobox 1)
- MT-CO1 (mitochondrially encoded cytochrome c oxidase I)
- MT-CO3 (mitochondrially encoded cytochrome c oxidase III)
- NECTIN1 (nectin cell adhesion molecule 1)
- NOTCH2NLC (notch 2 N-terminal like C)
- NUTM2B-AS1 (NUTM2B antisense RNA 1)
- OBSCN (obscurin, cytoskeletal calmodulin and titin-interacting RhoGEF)
- PI4KA (phosphatidylinositol 4-kinase alpha)
- RILPL1 (Rab interacting lysosomal protein like 1)
- RYR1 (ryanodine receptor 1)
- SRPX2 (sushi repeat containing protein X-linked 2)
- TP63 (tumor protein p63)
